Gene list: Progressive supranuclear palsy
Species: Homo sapiens
Database: Enrichr library DisGeNET
Set type: genes associated with a disease
Resource: https://www.disgenet.org

Genes (68):
- ANXA6 (annexin A6)
- APOE (apolipoprotein E)
- ATXN2 (ataxin 2)
- ATXN2-AS (ATXN2 antisense RNA)
- BDNF (brain derived neurotrophic factor)
- BPIFA2 (BPI fold containing family A member 2)
- C9orf72 (C9orf72-SMCR8 complex subunit)
- CD8B (CD8 subunit beta)
- CDK5 (cyclin dependent kinase 5)
- CDR1 (cerebellar degeneration related 1)
- CRHR1 (corticotropin releasing hormone receptor 1)
- CSF2 (colony stimulating factor 2)
- DCTN1 (dynactin subunit 1)
- EIF2AK3 (eukaryotic translation initiation factor 2 alpha kinase 3)
- FUS (FUS DNA/RNA binding protein)
- GBA1 (glucosylceramidase beta 1)
- GFAP (glial fibrillary acidic protein)
- GRN (granulin precursor)
- GSTM1 (glutathione S-transferase mu 1)
- IRF4 (interferon regulatory factor 4)
- IRS1 (insulin receptor substrate 1)
- LAMC2 (laminin subunit gamma 2)
- LRRK2 (leucine rich repeat kinase 2)
- MAPT (microtubule associated protein tau)
- MINK1 (misshapen like kinase 1)
- MIR132 (microRNA 132)
- MOBP (myelin associated oligodendrocyte basic protein)
- MSMB (microseminoprotein beta)
- MTOR (mechanistic target of rapamycin kinase)
- NF1P1 (neurofibromin 1 pseudogene 1)
- NGF (nerve growth factor)
- NOS1 (nitric oxide synthase 1)
- NPC1 (NPC intracellular cholesterol transporter 1)
- NPC2 (NPC intracellular cholesterol transporter 2)
- NR4A2 (nuclear receptor subfamily 4 group A member 2)
- NSF (N-ethylmaleimide sensitive factor, vesicle fusing ATPase)
- PIN1 (peptidylprolyl cis/trans isomerase, NIMA-interacting 1)
- PRKN (parkin RBR E3 ubiquitin protein ligase)
- PSPC1 (paraspeckle component 1)
- PSPH (phosphoserine phosphatase)
- PSPN (persephin)
- REG1A (regenerating family member 1 alpha)
- RIDA (reactive intermediate imine deaminase A)
- ROCK1 (Rho associated coiled-coil containing protein kinase 1)
- ROCK2 (Rho associated coiled-coil containing protein kinase 2)
- RUNX1T1 (RUNX1 partner transcriptional co-repressor 1)
- SLC25A38 (solute carrier family 25 member 38)
- SLCO1A2 (solute carrier organic anion transporter family member 1A2)
- SMUG1 (single-strand-selective monofunctional uracil-DNA glycosylase 1)
- SNCAIP (synuclein alpha interacting protein)
- SPECC1 (sperm antigen with calponin homology and coiled-coil domains 1)
- SPG7 (SPG7 matrix AAA peptidase subunit, paraplegin)
- SPP1 (secreted phosphoprotein 1)
- SRSF2 (serine and arginine rich splicing factor 2)
- STH (saitohin)
- STX6 (syntaxin 6)
- STXBP3 (syntaxin binding protein 3)
- TARDBP (TAR DNA binding protein)
- TGM1 (transglutaminase 1)
- TGM2 (transglutaminase 2)
- TH (tyrosine hydroxylase)
- TPO (thyroid peroxidase)
- TRA2B (transformer 2 beta homolog)
- TREM2 (triggering receptor expressed on myeloid cells 2)
- UBASH3B (ubiquitin associated and SH3 domain containing B)
- UBB (ubiquitin B)
- VEGFA (vascular endothelial growth factor A)
- YWHAQ (tyrosine 3-monooxygenase/tryptophan 5-monooxygenase activation protein theta)
